# positive regulation of chronic inflammatory response

Organism: Homo sapiens
Source: miEAA, miRPathDB GO Biological process mature

microRNAs (2):
- hsa-miR-34a-5p
- hsa-miR-452-5p
